# I-kappaB phosphorylation

Organism: Danio rerio
Source: Gene Ontology annotations
Aspect: biological process
Evidence codes: IDA direct assay

The process of introducing a phosphate group into an inhibitor of kappa B (I-kappaB) protein. Phosphorylation of I-kappaB targets I-kappaB for ubiquitination and proteasomal degradation, thus releasing bound NF-kappaB dimers, which can translocate to the nucleus to bind DNA and regulate transcription.

Genes annotated directly (1):
- ikbkg (inhibitor of nuclear factor kappa B kinase regulatory subunit gamma): acts upstream of or within, IDA PMID:16051172

Shown not to apply (1):
- chuk (component of inhibitor of nuclear factor kappa B kinase complex): acts upstream of or within, IDA PMID:16051172

Identifier: GO:0007252
Synonyms: IkappaB phosphorylation; IKB phosphorylation; inhibitor of kappaB phosphorylation; inhibitor of NF-kappaB phosphorylation
Parent terms: is a protein phosphorylation; part of canonical NF-kappaB signal transduction
